# mitochondrial outer membrane translocase complex

Organism: Arabidopsis thaliana
Source: Gene Ontology annotations
Aspect: cellular component
Evidence codes: IBA biological aspect of ancestor; IDA direct assay; IEA electronic annotation; ISS sequence or structural similarity

A large complex of the mitochondrial outer membrane that mediates transport of proteins into all mitochondrial compartments.

Genes annotated directly (8):
- TOM20-2 (translocase outer membrane 20-2): part of, IDA PMID:11161051; IEA; IBA
- TOM20-1 (translocase outer membrane 20-1): part of, IDA PMID:11161051; IEA; IBA
- TOM20-3 (translocase of outer membrane 20 kDa subunit 3): part of, IDA PMID:11161051; IEA; IBA
- TOM22-V (translocase of outer membrane 22-V): part of, ISS PMID:10889230
- AT1G50400 (Eukaryotic porin family protein): part of, IBA
- TOM22-I (translocase of outer membrane 22-I): part of, ISS PMID:10889230
- TOM40 (translocase of the outer mitochondrial membrane 40): part of, IBA
- TOM20-4 (translocase of outer membrane 20-4): part of, IDA PMID:11161051; IEA; IBA

Genes annotated directly: part of, IEA (4):
- AT5G41685 (Mitochondrial outer membrane translocase complex, subunit Tom7)
- TOM5 (mitochondrial import receptor subunit TOM5-like protein)
- TOM6 (translocase of the outer mitochondrial membrane 6)
- TOM7-2 (translocase of outer membrane 7 kDa subunit 2)

Further genes annotated to more specific terms (3):
- AT5G05520 (Outer membrane OMP85 family protein)
- AT3G11070 (Outer membrane OMP85 family protein)
- AT2G19080 (metaxin-like protein)

Identifier: GO:0005742
Synonyms: mitochondrion outer membrane translocase complex
Parent terms: is a outer mitochondrial membrane protein complex
Child terms with annotated genes: SAM complex (3)
